Phenotype: Optic neuropathy
Organism: Homo sapiens
Source: Human Phenotype Ontology gene annotations
Identifier: HP:0001138
Synonyms: Damaged optic nerve
Parent terms: is a Abnormal optic nerve morphology
Child terms with annotated genes: Nonarteritic anterior ischemic optic neuropathy (2)

Genes with this phenotype in their diseases (64):
- ABCG5 (ATP binding cassette subfamily G member 5): Homozygous familial hypercholesterolemia (ORPHA:391665, very rare)
- ABCG8 (ATP binding cassette subfamily G member 8): Homozygous familial hypercholesterolemia (ORPHA:391665, very rare)
- AGXT (alanine--glyoxylate aminotransferase): primary hyperoxaluria type 1 (OMIM:259900)
- APOB (apolipoprotein B): Homozygous familial hypercholesterolemia (ORPHA:391665, very rare)
- ATN1 (atrophin 1): Dentatorubral pallidoluysian atrophy (ORPHA:101, frequent)
- BTD (biotinidase): Biotinidase deficiency (ORPHA:79241, occasional)
- CISD2 (CDGSH iron sulfur domain 2): Wolfram syndrome 2 (OMIM:604928)
- CLCN2 (chloride voltage-gated channel 2): leukoencephalopathy with mild cerebellar ataxia and white matter edema (OMIM:615651, 2/6)
- CYP1B1 (cytochrome P450 family 1 subfamily B member 1): Juvenile glaucoma (ORPHA:98977, frequent)
- CYP27A1 (cytochrome P450 family 27 subfamily A member 1): Cerebrotendinous xanthomatosis (ORPHA:909, frequent)
- EFEMP1 (EGF-like fibulin extracellular matrix protein 1): Juvenile glaucoma (ORPHA:98977, frequent)
- FDXR (ferredoxin reductase): multiple mitochondrial dysfunctions syndrome 9B (OMIM:620887, 1/1)
- FOXRED1 (FAD dependent oxidoreductase domain containing 1): Isolated complex I deficiency (ORPHA:2609, very frequent)
- GSN (gelsolin): Finnish type amyloidosis (OMIM:105120, 1/7)
- HLA-DRB1 (major histocompatibility complex, class II, DR beta 1): sarcoidosis (OMIM:181000, occasional)
- LDLR (low density lipoprotein receptor): Homozygous familial hypercholesterolemia (ORPHA:391665, very rare)
- LDLRAP1 (low density lipoprotein receptor adaptor protein 1): Homozygous familial hypercholesterolemia (ORPHA:391665, very rare)
- MT-ATP6 (mitochondrially encoded ATP synthase 6): Leber hereditary optic neuropathy (OMIM:535000, frequent)
- MT-CO3 (mitochondrially encoded cytochrome c oxidase III): Leber hereditary optic neuropathy (OMIM:535000, frequent)
- MT-CYB (mitochondrially encoded cytochrome b): Leber hereditary optic neuropathy (OMIM:535000, frequent)
- MT-ND1 (mitochondrially encoded NADH dehydrogenase 1): Isolated complex I deficiency (ORPHA:2609, very frequent); Leber hereditary optic neuropathy (OMIM:535000, frequent)
- MT-ND2 (mitochondrially encoded NADH dehydrogenase 2): Isolated complex I deficiency (ORPHA:2609, very frequent); Leber hereditary optic neuropathy (OMIM:535000, frequent)
- MT-ND3 (mitochondrially encoded NADH dehydrogenase 3): Isolated complex I deficiency (ORPHA:2609, very frequent)
- MT-ND4 (mitochondrially encoded NADH dehydrogenase 4): Leber hereditary optic neuropathy (OMIM:535000, frequent)
- MT-ND4L (mitochondrially encoded NADH 4L dehydrogenase): Leber hereditary optic neuropathy (OMIM:535000, frequent)
- MT-ND5 (mitochondrially encoded NADH dehydrogenase 5): Leber hereditary optic neuropathy (OMIM:535000, frequent)
- MT-ND6 (mitochondrially encoded NADH dehydrogenase 6): Leber hereditary optic neuropathy (OMIM:535000, frequent)
- MTRFR (mitochondrial translation release factor in rescue): Autosomal recessive spastic paraplegia type 55 (ORPHA:320375, frequent)
- MYOC (myocilin): Juvenile glaucoma (ORPHA:98977, frequent)
- NDUFA1 (NADH:ubiquinone oxidoreductase subunit A1): Isolated complex I deficiency (ORPHA:2609, very frequent)
- NDUFA11 (NADH:ubiquinone oxidoreductase subunit A11): Isolated complex I deficiency (ORPHA:2609, very frequent)
- NDUFA13 (NADH:ubiquinone oxidoreductase subunit A13): mitochondrial complex I deficiency, nuclear type 28 (OMIM:618249)
- NDUFA6 (NADH:ubiquinone oxidoreductase subunit A6): Isolated complex I deficiency (ORPHA:2609, very frequent)
- NDUFA9 (NADH:ubiquinone oxidoreductase subunit A9): Isolated complex I deficiency (ORPHA:2609, very frequent)
- NDUFAF1 (NADH:ubiquinone oxidoreductase complex assembly factor 1): Isolated complex I deficiency (ORPHA:2609, very frequent)
- NDUFAF2 (NADH:ubiquinone oxidoreductase complex assembly factor 2): Isolated complex I deficiency (ORPHA:2609, very frequent)
- NDUFAF3 (NADH:ubiquinone oxidoreductase complex assembly factor 3): Isolated complex I deficiency (ORPHA:2609, very frequent)
- NDUFAF4 (NADH:ubiquinone oxidoreductase complex assembly factor 4): Isolated complex I deficiency (ORPHA:2609, very frequent)
- NDUFAF5 (NADH:ubiquinone oxidoreductase complex assembly factor 5): Isolated complex I deficiency (ORPHA:2609, very frequent)
- NDUFAF8 (NADH:ubiquinone oxidoreductase complex assembly factor 8): Isolated complex I deficiency (ORPHA:2609, very frequent)
- NDUFB10 (NADH:ubiquinone oxidoreductase subunit B10): Isolated complex I deficiency (ORPHA:2609, very frequent)
- NDUFB11 (NADH:ubiquinone oxidoreductase subunit B11): Isolated complex I deficiency (ORPHA:2609, very frequent)
- NDUFB3 (NADH:ubiquinone oxidoreductase subunit B3): Isolated complex I deficiency (ORPHA:2609, very frequent)
- NDUFB9 (NADH:ubiquinone oxidoreductase subunit B9): Isolated complex I deficiency (ORPHA:2609, very frequent)
- NDUFS1 (NADH:ubiquinone oxidoreductase core subunit S1): Isolated complex I deficiency (ORPHA:2609, very frequent)
- NDUFS2 (NADH:ubiquinone oxidoreductase core subunit S2): Isolated complex I deficiency (ORPHA:2609, very frequent)
- NDUFS3 (NADH:ubiquinone oxidoreductase core subunit S3): Isolated complex I deficiency (ORPHA:2609, very frequent)
- NDUFS4 (NADH:ubiquinone oxidoreductase subunit S4): Isolated complex I deficiency (ORPHA:2609, very frequent); mitochondrial complex I deficiency, nuclear type 1 (OMIM:252010)
- NDUFS6 (NADH:ubiquinone oxidoreductase subunit S6): Isolated complex I deficiency (ORPHA:2609, very frequent)
- NDUFS7 (NADH:ubiquinone oxidoreductase core subunit S7): Isolated complex I deficiency (ORPHA:2609, very frequent)
- NDUFS8 (NADH:ubiquinone oxidoreductase core subunit S8): Isolated complex I deficiency (ORPHA:2609, very frequent)
- NDUFV1 (NADH:ubiquinone oxidoreductase core subunit V1): Isolated complex I deficiency (ORPHA:2609, very frequent)
- NDUFV2 (NADH:ubiquinone oxidoreductase core subunit V2): Isolated complex I deficiency (ORPHA:2609, very frequent)
- NOTCH3 (notch receptor 3): autosomal recessive cerebral arteriopathy with subcortical infarcts and leukoencephalopathy 1 (OMIM:621295, 1/1)
- NUBPL (NUBP iron-sulfur cluster assembly factor, mitochondrial): Isolated complex I deficiency (ORPHA:2609, very frequent)
- PCSK9 (proprotein convertase subtilisin/kexin type 9): Homozygous familial hypercholesterolemia (ORPHA:391665, very rare)
- SH3BP2 (SH3 domain binding protein 2): cherubism (OMIM:118400)
- SPTAN1 (spectrin alpha, non-erythrocytic 1): spastic paraplegia 91, autosomal dominant, with or without cerebellar ataxia (OMIM:620538, 2/2)
- TIMMDC1 (translocase of inner mitochondrial membrane domain containing 1): Isolated complex I deficiency (ORPHA:2609, very frequent)
- TMEM126B (transmembrane protein 126B): Isolated complex I deficiency (ORPHA:2609, very frequent)
- TMEM53 (transmembrane protein 53): craniotubular dysplasia, Ikegawa type (OMIM:619727, 1/5)
- TSFM (Ts translation elongation factor, mitochondrial): fatal mitochondrial disease due to combined oxidative phosphorylation defect type 3 (OMIM:610505)
- TXN2 (thioredoxin 2): Combined oxidative phosphorylation defect type 29 (ORPHA:478029, very frequent); combined oxidative phosphorylation deficiency 29 (OMIM:616811)
- WDR11 (WD repeat domain 11): intellectual developmental disorder, autosomal recessive 78 (OMIM:620237, 2/6)

Further genes annotated to more specific terms (1):
- GP1BA (glycoprotein Ib platelet subunit alpha)
